GO0042491 auditory receptor cell differentiation
Mus musculus, miEAA, miRWalk GO mature

microRNAs (17):
mmu-miR-124-3p, mmu-miR-155-5p, mmu-miR-16-5p, mmu-miR-181a-5p, mmu-miR-219a-5p, mmu-miR-223-3p, mmu-miR-23b-3p, mmu-miR-26a-5p, mmu-miR-324-3p, mmu-miR-34a-5p, mmu-miR-34b-5p, mmu-miR-362-5p, mmu-miR-425-5p, mmu-miR-541-5p, mmu-miR-758-3p, mmu-miR-7b-5p, mmu-miR-9-5p
